mating type switching: absent
Saccharomyces cerevisiae S288C, Saccharomyces Genome Database phenotype annotations

Conversion of a cell of one mating type to a different mating type.

Genes whose perturbation gives this phenotype (6):
- SWI4 (SBF complex DNA-binding subunit SWI4): unspecified, classical genetics PMID:6436497
- RAD54 (DNA-dependent ATPase RAD54): null, classical genetics, nocodazole-arrested G2 phase cells, unable to switch mating type, but can repair the HO-induced DSB by NHEJ PMID:21130053
- SWI3 (Swi3p): unspecified, classical genetics PMID:6436497
- SWI5 (DNA-binding transcription factor SWI5): unspecified, classical genetics PMID:6436497
- SWI1 (Swi1p): unspecified, classical genetics PMID:6436497
- SNF2 (SWI/SNF catalytic subunit SNF2): unspecified, classical genetics PMID:6436497
